Organism: Homo sapiens
Source: miEAA, miRPathDB GO Biological process mature

microRNAs (6):
- hsa-let-7a-2-3p
- hsa-let-7g-3p
- hsa-miR-126-3p
- hsa-miR-133b
- hsa-miR-205-5p
- hsa-miR-214-3p

microRNA set: spermatogenesis
